Organism: Homo sapiens
Source: KEA3, STRING library
Content: functional partners from STRING

Associated proteins (732):
PPP4C, ARRDC2, GUCA1B, NGLY1, CHD7, ITPKB, ERBB2, TAOK3, TDRD5, PTPRT, PSMC3IP, MAPK15, ROCK1, RBM17, GUCA1A, SCML1, BCL6, RAB42, PDGFRB, ACTN1, PVALB, CALM3, PPP3CA, LILRB3, MYL11,
ARF3, CYP24A1, NELL1, CTDSP1, ARL17A, MAPK4, HNRNPDL, CA3, RASSF9, PPEF2, ARL15, RAD54L, EEF1G, RAP2A, SNRPD1, CTDSPL, YWHAH, TBC1D2, ATF4, PSEN1, YWHAB, AIF1, RHOB, NUSAP1, PRKACA,
HRAS, STX8, TMSB4X, RAC2, PPTC7, BTBD1, RASL12, EIF4G1, GABPA, BTBD6, ARRDC5, ZFAND5, MYL12A, CAPZA1, SF3B1, STYXL1, RMND5B, TPM3, SCLY, HSF2, PDP2, NDRG1, RASL10A, EIF3B, TSPAN2,
CDC25B, HMGCR, CDC25A, METTL25, TDRD7, KIN, L1CAM, PRDM1, NIN, APLP1, ARL9, PRPF40A, EFCAB7, HSFX2, TRIM39, ZNF169, RIT1, CABP5, KDR, NFE2L3, HRNR, NCS1, KALRN, MAP3K1, FRS2,
CA8, NF1, FBXO24, LEF1, ZNF821, CDH4, RRAD, RASL11B, AIF1L, AKT1, NSMCE3, PI4KB, USP32, PPEF1, PIK3C2A, RAD54B, CALB1, GPT, BLNK, SLC2A13, CLTC, RAC3, SPATA21, TCERG1, NFIA,
UBLCP1, PTPN5, SPOP, LUC7L3, FGD5, STMN2, ACTN3, RHOC, EPS15L1, XBP1, CA4, BMP2K, SPAG17, DIRAS3, CHP1, RASD1, CDC25C, SYN2, WDR86, PAM, PNMA8B, EDEM2, RHBDL3, BLK, CA5A,
SNRPB, DDX17, GLIPR1, TXNIP, CCDC63, RAP2B, XAB2, RAD50, IER5, CIB3, HIP1, TPM1, CA1, ZFP30, MYH3, PPP1R1B, E2F7, PTPRM, RABL2B, ERAS, GABRG1, HPCA, GLRB, ARHGEF10L, RAP1A,
AURKB, SLC38A5, KSR1, WASL, MMAA, RBPMS2, ERMN, ARF6, RAB11A, RAB2A, OCM2, CDKN3, SYN3, PTPRA, SSNA1, LMBRD2, CLTCL1, BRAF, ARL14, RPTOR, SF1, FRMD4A, RAP1B, GEM, SPIN1,
SNRPC, PICALM, GPN2, FES, MAP2K7, SF3A1, ZDHHC17, CD22, KCNIP2, ARL8B, RGS8, CFL2, PRXL2B, NOS1AP, ACP6, WEE1, AP1G2, USP10, GTSE1, ZKSCAN5, KCNIP4, PPP3R1, RHEBL1, ECT2L, TNFRSF8,
FMR1, LUZP1, MT3, MCRIP2, EGFR, ARL4C, TP63, MAP2K5, REM2, EFCAB13, ACP4, CLHC1, OS9, YWHAQ, SPAG9, CTNNBL1, PRDX4, FRMD4B, U2AF1L4, DLG4, BTBD2, EIF4E, TRIP13, DDI2, CALM2,
LRGUK, FAS, AICDA, MTOR, TTN, LRRC47, ARL4A, ATP2A2, PTPN7, TPM2, EDC4, NDUFA9, EFEMP1, PPP5D1P, CALML5, ARL11, PRDX1, MAG, SNRPN, CA11, FBXO16, CABP1, CHD9, MTUS1, DDR1,
FLG2, PPP2CA, ACCSL, MICU1, DMC1, PNLIPRP3, A1BG-AS1, CA9, RALB, HORMAD2, ZRSR2, MTSS2, ABL1, UNC80, CALB2, CA14, PPP5C, ZNF479, PSMD3, RND3, SNRPG, CABYR, EFCAB8, CIB2, SCGN,
NXF3, TRIM16L, SLC2A8, RHOBTB3, PIMREG, TIMM50, CA2, SRGAP3, BRD4, GOLGA8A, CTIF, SLC2A6, RHEB, TDRD1, BRF2, JMJD1C, PPP1CC, KCTD19, PTEN, EFCAB3, KCNC1, SFN, DIRAS1, FBXW10B, MYL1,
MAPK8IP3, ATP2A1, FAM91A1, RASD2, UAP1, BTBD17, RRAS2, EIF4EBP1, PRDM10, ARL17B, HMCN2, RBM38, RHOA, TNNC2, RHOH, CALN1, UFSP2, IFI27, PAWR, FBXW2, PALLD, POMC, YWHAE, ATP4A, SYNRG,
ARL5A, DPP6, CETN2, PPP2CB, SF3A2, PPP1R15B, CLXN, DNTT, MYL2, ARL16, KCNH2, RHOT2, HSF1, EFCAB11, FBXW9, NAV2, RMND5A, CTAG2, KCNAB1, MYL9, FGD3, DDI1, DCAF7, ZRSR2P1, PPP1R10,
CTDNEP1, CA6, ALK, CABP2, PTPRQ, NAA15, RHOG, STX10, MYL7, ATP23, PSEN2, MOB1A, RHOF, GAK, SMUG1, ARRDC4, LUC7L, PPP1CB, ARRDC1, LSM7, WDR53, VXN, CCDC88C, PRKACB, MT-CYB,
MAPK11, TNNC1, PIM1, RNF17, CCND1, EHBP1L1, EFCAB9, EMILIN2, RAB31, RABL2A, METTL25B, PAX5, IKZF1, RICTOR, RAB4A, SMARCA2, MYL6B, MAP3K3, RACK1, TDRD15, NRAS, MYL12B, MGAM, RHOV, EIF4G3,
RIT2, EBF1, RAB39A, CA5B, CTDSP2, SRF, MDM2, ZNF799, PTPRR, EFCAB6, MAPK6, METTL1, CTDP1, TYRO3, LUC7L2, MEF2A, CDKN1B, RHOT1, RASL10B, PPP3CB, MYO6, RAB2B, REM1, SLC25A16, MRAS,
RERGL, PUM2, SMARCA4, CCDC88A, ELK3, RAG1, ARL10, FBXW7, ARL3, LINGO1, FOXM1, TCHH, FUS, FAF2, EIF2AK3, PRDX3, RAP2C, MAP2K2, RBM24, EPS15, DIRAS2, YWHAZ, PIK3C2B, KCNIP3, HK1,
ATP2A3, TCF3, CCT2, RAB25, NAA16, CRNKL1, SPO11, PRKAR1B, STX6, MYC, CETN1, NIPBL, MTHFSD, CGAS, NAV3, ALYREF, MARCKS, TYR, MAP2K1, CD79A, CETN3, AHNAK2, PRKACG, ZFAND6, HSFX1,
CDC7, AHNAK, RGS4, KCND1, ARF1, RAB12, CALM1, PPP6C, HPCAL1, MAPK1IP1L, EIF4A1, SND1, RBM25, AGAP2, GATB, TRAF7, RHOBTB1, HPCAL4, MAPK7, SYN1, MAGI3, BTBD3, MKI67, SPRTN, TPM4,
ARL6, U2AF1, MAP3K14, KIZ, GART, MAST1, RERG, MUS81, DSTN, CA13, DRC5, CIB4, SKP1, HLA-DMA, GUCA1C, RASL11A, KCNAB2, AAK1, MYL5, MAPK14, PRDX2, SNRPD3, MYO10, RAD1, HIP1R,
ESS2, SIK1, RAB4B, NUDT11, LSM14B, ACTN2, TESC, CDK8, ARL4D, PPM1F, RAC1, HSF4, RAB39B, SMARCA1, CPD, RND1, COPB1, CABP7, DRC8, TM4SF5, ATP7B, RHOD, FGD1, B4GALNT1, UBE3B,
SPEN, ZFC3H1, ITPRIPL2, STMN1, ARL5C, RRAS, AHDC1, MYL10, KCND2, NELL2, SLC2A10, WEE2, RAD51C, MAPK3, STMN3, MUSK, EIF4B, SKP2, CHP2, CD19, CHRD, CA10, PDC, PDP1, GAPDHS,
CAMKK2, CPLANE2, INS, RAD17, PTK7, MAPK12, PPP3R2, RCVRN, KIF20A, WASF2, GNE, ARL5B, EHBP1, MYL3, CA12, AURKC, SNRNP70, SPOPL, ARRDC3, CIB1, CAT, ZBTB41, KCNIP1, ACTN4, G2E3,
RHOBTB2, ATP2C2, FBXW8, MAPK1, SNAP91, CALML6, KCNAB3, ARL8A, SLC2A12, ZDHHC13, RALA, SYT2, ZNF354B, FGD6, EIF4EBP2, MAP3K19, NCALD, ARF4, ARL13B, LRRC10, MEF2C, MTSS1, UAP1L1, MEF2D, TP53,
GAPDH, DNAJC27, U2AF2, RYR1, TSPAN31, ACCS, PPP3CC, CFAP54, PRPF40B, ARF5, OCM, YWHAG, TDRD6, ARL1, EDEM3, RND2, SRGAP2, CKS1B, FBXW10, SIVA1, IKZF3, SPDYA, CHD8, CCNB1, RFK,
RHOQ, PPP1CA, CALML4, CABP4, PASK, WBP2, MAPK13, PPP2R1B, RAG2, PQBP1, CA7, GJA8, RHOU, RAB14, KIF11, KCNG1, ATP2C1, ATP12A, MRPL11, MEF2B, PUF60, CTDSPL2, CDC42, F11R, VPS41,
MYL6, DDR2, TRIM23, CAMKK1, AK2, PCM1, KRAS, BEST3, HORMAD1, MYL4, SNRNP35, RAB11B, PDZRN3, KCND3, PRPF39, GRIN1, FLT3, ATR, DTNBP1, VSNL1, CFL1, MAP3K2, PLEKHG5, KCNJ11, SYT1,
AP1S3, PSD3, PLK1, ATRN, CALML3, PIK3CA, RHOJ

Kinase: UHMK1 (U2AF homology motif kinase 1)
